megalocornea
Xenopus laevis, Alliance of Genome Resources disease annotations

A corneal disease that is characterized by a bilaterally enlarged corneal diameter without an increase in intraocular pressure and that has material basis in mutation in the CHRDL1 gene.

Identifier: DOID:0060305
Synonyms: anterior megalophthalmos; congenital anterior megalophthalmia; MGC1; MGCN
Parent terms: is a X-linked recessive disease; is a corneal disease; is a Hereditary Eye Diseases
Evidence codes: IEA electronic annotation

Associated genes (2):
- chrdl1.L (chordin-like 1 L homeolog): implicated via orthology, IEA based on CHRDL1 (Hsa)
- chrdl1.S (chordin-like 1 S homeolog): implicated via orthology, IEA based on CHRDL1 (Hsa)
